Organism: Mus musculus
Source: singleCellBase
Tissue: Kidney

Markers, PMID 29622724 (2):
- Slc12a1 (solute carrier family 12, member 1)
- Umod (uromodulin)

Markers, PMID 32970632 (2):
Abg1, Cryab

Markers, PMID 32970632 (3):
- Slc13a1 (solute carrier family 13 (sodium/sulfate symporters), member 1)
- Egf (epidermal growth factor)
- Umpd

Cell type: Loop of henle, Kidney
Subtypes: Ascending loop of henle
Papers: Single-cell transcriptomics of the Mouse kidney reveals potential cellular targets of kidney disease | Single cell transcriptomics of Mouse kidney transplants reveals a myeloid cell pathway for transplant rejection
